Organism: Homo sapiens
Source: ChEA3 tissue library, other lower GI
Content: genes co-expressed with the factor in samples of this tissue

Co-expressed genes (300):
ZNF593, SERF1B, MRPL55, C8orf33, LSM10, SCAND1, PTRH2, BSCL2, ANAPC15, LAMTOR4, APRT, RPS26, SNU13, NDUFAF3, AP2S1, IMP4, MRPS11, TIMM13, MRPS12, IDH3G, FSAF1, NDUFB7, NDUFB8, THAP7, ISOC2,
MEA1, NAA38, MRPS24, RPL26L1, TMEM11, NBDY, CHCHD1, UXT, NDUFA2, SWI5, ADRM1, NHP2, FAM32A, CUTA, YIF1A, TMEM256, LSM7, SNRPC, TIMM17B, CHID1, DHPS, NDUFA12, TOMM7, NDUFA13, SURF2,
COPS9, SSU72, ATOX1, METTL1, DYNLL1, SNRPD3, NDUFS8, CIAO2B, TECR, RABGGTA, MRPL51, RPS15, NDUFA11, TXN2, SELENOH, POP7, RPP21, UQCC2, PSMD9, ZNRD2, MRPL54, HCFC1R1, MRPL34, PNKD, MRPL28,
SUPT4H1, BTF3, C19orf53, PHPT1, MRPL2, ATP5MF, NDUFAF2, DPM3, UBL5, RRP9, PAM16, PSMB5, PQBP1, MRPS21, RP4-765C7.2, TMA16, COPE, POP5, FMC1, METTL26, CCDC124, NDUFB6, MRPL24, ROMO1, MRPL52,
CHCHD2, USE1, TMSB4XP4, TADA3, MRPL53, TOMM6, BOLA2B, PGLS, LSM3, TXNDC17, NDUFC2-KCTD14, RNF181, TIMM8B, SPCS1, ATRAID, ZNHIT1, NELFE, ELOF1, LAMTOR2, NUDC, PIN1, CHLSN, NDUFS5, PSMG4, NME2,
TOMM5, MIEN1, NMRAL1, POLR2L, C11orf98, AURKAIP1, MZT2A, STRA13, ATP6V1F, DGUOK, BAD, SSR4, ZMAT5, SNRPD1, UQCR11, POLR3H, MZT2B, SCO2, UQCR10, COX7C, TRAPPC1, UBXN1, PDCL3, NDUFB2, NPM3,
IFT43, EIF3G, NME3, POLR2I, RNASEK, LMF1, NDUFB11, KRTCAP2, VPS28, TMEM258, RPL36, MRPL20, FAU, BEX3, ATP5MJ, RPS19BP1, PSMC3, MRPL48, ATP5MC1, EXOSC4, UQCC3, RWDD1, ALKBH4, SELENOW, NDUFS3,
WBP1, ELOB, MRPL23, MRPL57, RNF7, ARF5, DMAC1, COX6C, EMC4, SNRPN, COX7A2, NDUFB9, NSDHL, DDX49, MDK, BANF1, ZCRB1, RPS21, MRPS16, CIAO3, WDR83OS, SNRPD2, POLR2F, RPS23, C12orf57,
CNPY3, TRAPPC4, CKLF, PEMT, UQCC5, SNRPB2, PFDN5, PTRHD1, HINT1, ARFGAP2, MTX1, COX8A, TFPT, NME1, RTL8A, TIMM10, COPS6, NDUFA8, ENKD1, ARL2, ANAPC11, ASCC1, RP11-108M9.5, ZNF581, MRPS28,
TRMT112, MYL6B, SNRPB, UBA52, FIS1, RPS28, DPM2, UQCRH, NDUFC1, SIVA1, RPL34, ID3, ERCC1, MLST8, NDUFB10, MYG1, SSNA1, MRPL43, BLOC1S1, PSMB3, UQCRQ, TMEM53, TAF11, THAP3, RPS15A,
ATP5MG, COXFA4, NDUFA6, MRPL27, RPL36AL, COX5B, NOSIP, AC016739.2, ESS2, CCDC59, BACC1, COX14, UBL7, PSMG3, RPL37, SF3B5, HMOX2, SRP14, WDR54, PSMB7, COMMD6, TMEM18, TMEM223, MGMT, DRAP1,
CD320, MRPL14, NDUFS6, DDT, MRPS18B, YAF2, TBL3, RPL29, METTL27, RPL19, BUD23, PDCD5, APOBEC3C, RABAC1, PSMB1, MRPL38, DNAJC30, BBLN, DCTN3, OXLD1, CAMTA1, GNG5, RPUSD2, OTUB1, NDUFV3

Transcription factor: ZSCAN1 (zinc finger and SCAN domain containing 1)
